ABaraapaa
Caenorhabditis elegans, WormBase anatomy annotations

embryonic cell

Identifier: WBbt:0006654
Parent terms: is a embryonic cell

Genes expressed here (8):
- egl-18 (Putative transcription factor egl-18): WBPaper00004833
- elt-6 (Transcription factor elt-6): WBPaper00004833
- hcp-3 (Histone H3-like centromeric protein hcp-3): uncertain, WBPaper00005281
- hlh-2 (Helix-loop-helix protein hlh-2): WBPaper00002826
- nhr-2 (Nuclear hormone receptor family member nhr-2): uncertain, WBPaper00002779
- pes-1 (Forkhead box protein pes-1): WBPaper00001926
- pha-4 (Defective pharyngeal development protein 4): WBPaper00040986; WBPaper00031983
- ref-1 (Regulator of fusion ref-1): WBPaper00027000

Genes expressed here: WBPaper00040986 (17):
myrf-2, egl-27, fkh-4, zip-8, sdz-28, B0310.2, eor-1, pbrm-1, hlh-3, sup-37, lsy-27, nfyb-1, C25D7.10, isw-1, ceh-21, madf-10, cnd-1
